Gene list: Infantile myofibromatosis ORPHA:2591
Species: Homo sapiens
Database: Enrichr library Orphanet Augmented 2021
Set type: genes associated with a disease
Resource: http://www.orphadata.org/

Genes (102):
- ADAM33 (ADAM metallopeptidase domain 33)
- ADAMTS12 (ADAM metallopeptidase with thrombospondin type 1 motif 12)
- ADAMTS2 (ADAM metallopeptidase with thrombospondin type 1 motif 2)
- ADGRA2 (adhesion G protein-coupled receptor A2)
- ADGRL4 (adhesion G protein-coupled receptor L4)
- ANGPTL2 (angiopoietin like 2)
- ANTXR1 (ANTXR cell adhesion molecule 1)
- ARHGEF17 (Rho guanine nucleotide exchange factor 17)
- BGN (biglycan)
- BOC (BOC cell adhesion associated, oncogene regulated)
- C1QTNF5 (C1q and TNF related 5)
- C1R (complement C1r)
- CALD1 (caldesmon 1)
- CCN4 (cellular communication network factor 4)
- CD248 (CD248 molecule)
- CDH11 (cadherin 11)
- COL12A1 (collagen type XII alpha 1 chain)
- COL14A1 (collagen type XIV alpha 1 chain)
- COL16A1 (collagen type XVI alpha 1 chain)
- COL1A1 (collagen type I alpha 1 chain)
- COL1A2 (collagen type I alpha 2 chain)
- COL3A1 (collagen type III alpha 1 chain)
- COL4A1 (collagen type IV alpha 1 chain)
- COL4A2 (collagen type IV alpha 2 chain)
- COL5A1 (collagen type V alpha 1 chain)
- COL5A2 (collagen type V alpha 2 chain)
- COL6A1 (collagen type VI alpha 1 chain)
- COL6A2 (collagen type VI alpha 2 chain)
- CPZ (carboxypeptidase Z)
- CRYAB (crystallin alpha B)
- CSPG4 (chondroitin sulfate proteoglycan 4)
- CXCL12 (C-X-C motif chemokine ligand 12)
- DAB2IP (DAB2 interacting protein)
- DCN (decorin)
- DDR2 (discoidin domain receptor tyrosine kinase 2)
- DENND2B (DENN domain containing 2B)
- DKK3 (dickkopf Wnt signaling pathway inhibitor 3)
- DPYSL3 (dihydropyrimidinase like 3)
- EDNRA (endothelin receptor type A)
- EFEMP2 (EGF-like fibulin extracellular matrix protein 2)
- EFS (embryonal Fyn-associated substrate)
- FBLN1 (fibulin 1)
- FBLN2 (fibulin 2)
- FBN1 (fibrillin 1)
- FBXL7 (F-box and leucine rich repeat protein 7)
- FIBIN (fin bud initiation factor homolog)
- FMOD (fibromodulin)
- FN1 (fibronectin 1)
- FNDC1 (fibronectin type III domain containing 1)
- FRZB (frizzled related protein)
- FSTL1 (follistatin like 1)
- GJA1 (gap junction protein alpha 1)
- HTRA1 (HtrA serine peptidase 1)
- IGFBP5 (insulin like growth factor binding protein 5)
- ISLR (immunoglobulin superfamily containing leucine rich repeat)
- LAMB2 (laminin subunit beta 2)
- LDB2 (LIM domain binding 2)
- LMOD1 (leiomodin 1)
- LRP1 (LDL receptor related protein 1)
- LUM (lumican)
- MFAP4 (microfibril associated protein 4)
- MMP2 (matrix metallopeptidase 2)
- MRGPRF (MAS related GPR family member F)
- MXRA5 (matrix remodeling associated 5)
- MXRA8 (matrix remodeling associated 8)
- NES (nestin)
- NFATC4 (nuclear factor of activated T cells 4)
- NOTCH3 (notch receptor 3)
- NYNRIN (NYN domain and retroviral integrase containing)
- OLFML2B (olfactomedin like 2B)
- OLFML3 (olfactomedin like 3)
- PALLD (palladin, cytoskeletal associated protein)
- PAMR1 (peptidase domain containing associated with muscle regeneration 1)
- PCDH18 (protocadherin 18)
- PCDHGB7 (protocadherin gamma subfamily B, 7)
- PCDHGC3 (protocadherin gamma subfamily C, 3)
- PCOLCE (procollagen C-endopeptidase enhancer)
- PDGFRA (platelet derived growth factor receptor alpha)
- PDGFRB (platelet derived growth factor receptor beta)
- PDZRN3 (PDZ domain containing ring finger 3)
- PHLDB1 (pleckstrin homology like domain family B member 1)
- PLPP3 (phospholipid phosphatase 3)
- PODN (podocan)
- POSTN (periostin)
- PRRX1 (paired related homeobox 1)
- PTN (pleiotrophin)
- PTPN21 (protein tyrosine phosphatase non-receptor type 21)
- RASL12 (RAS like family 12)
- SCARA3 (scavenger receptor class A member 3)
- SH3PXD2B (SH3 and PX domains 2B)
- SOD3 (superoxide dismutase 3)
- SSC5D (scavenger receptor cysteine rich family member with 5 domains)
- SULF1 (sulfatase 1)
- SVEP1 (sushi, von Willebrand factor type A, EGF and pentraxin domain containing 1)
- TAGLN (transgelin)
- THBS2 (thrombospondin 2)
- THY1 (Thy-1 cell surface antigen)
- TIMP3 (TIMP metallopeptidase inhibitor 3)
- TMEM47 (transmembrane protein 47)
- TNS2 (tensin 2)
- UNC5B (unc-5 netrin receptor B)
- ZNF423 (zinc finger protein 423)
